Organism: Drosophila melanogaster
Source: Gene Ontology annotations
Aspect: biological process
Evidence codes: IBA biological aspect of ancestor

Genes annotated directly (2):
- scrib (scribble): involved in, IBA
- Grip (Glutamate receptor interacting protein): involved in, IBA

GO term: neurotransmitter receptor transport, endosome to postsynaptic membrane
The directed movement of neurotransmitter receptor from the postsynaptic endosome to the postsynaptic membrane in transport vesicles.
Identifier: GO:0098887
Parent terms: is a neurotransmitter receptor transport to postsynaptic membrane; is a neurotransmitter receptor transport, endosome to plasma membrane
